microRNA set: NONHSAG052851
Species: Homo sapiens
Database: miEAA, NPInter mature

microRNAs (12):
hsa-miR-1249-3p, hsa-miR-186-3p, hsa-miR-22-3p, hsa-miR-25-3p, hsa-miR-33a-3p, hsa-miR-33b-3p, hsa-miR-363-5p, hsa-miR-367-3p, hsa-miR-371a-3p, hsa-miR-455-3p, hsa-miR-92a-1-5p, hsa-miR-92b-3p
